Pravastatin Action Pathway
Homo sapiens, SMPDB, Enrichment Map gene sets

Identifier: SMP0000089

Genes (21):
SC5D, NSDHL, PMVK, TM7SF2, MSMO1, LSS, GGPS1, IDI1, DHCR24, LIPA, SOAT1, MVK, SQLE, HMGCR, FDFT1, EBP, ACAT2, HSD17B7, CYP51A1, MVD, FDPS
